Organism: Homo sapiens
Source: Enrichr library Rummagene kinases
Set type: gene sets mined from supplementary tables of open-access papers
Resource: https://rummagene.com/

Genes (23):
- ASAP3 (ArfGAP with SH3 domain, ankyrin repeat and PH domain 3)
- BRCA1 (BRCA1 DNA repair associated)
- CAVIN2 (caveolae associated protein 2)
- CHMP7 (charged multivesicular body protein 7)
- CHPT1 (choline phosphotransferase 1)
- DCLRE1A (DNA cross-link repair 1A)
- DRC4 (dynein regulatory complex subunit 4)
- FAM25A (family with sequence similarity 25 member A)
- FAM25C (family with sequence similarity 25 member C)
- FAM25G (family with sequence similarity 25 member G)
- JAZF1 (JAZF zinc finger 1)
- METTL25B (methyltransferase like 25B)
- MICALL2 (MICAL like 2)
- MT-ND6 (mitochondrially encoded NADH dehydrogenase 6)
- MYBL2 (MYB proto-oncogene like 2)
- NCAN (neurocan)
- OGDHL (oxoglutarate dehydrogenase L)
- POLQ (DNA polymerase theta)
- PRIM1 (DNA primase subunit 1)
- ROR1 (ROR family WNT receptor 1)
- SIDT1 (SID1 transmembrane family member 1)
- VPS13C (vacuolar protein sorting 13 homolog C)
- ZNF780A (zinc finger protein 780A)

Set: PMC8933915-12935 2022 2542 MOESM7 ESM.xlsx-2-DG MET-Unnamed 14 MET
Study: PMC8933915
